GO term: porphobilinogen synthase activity
Species: Drosophila melanogaster
Database: Gene Ontology annotations
Description: Catalysis of the reaction: 2 5-aminolevulinate = 2 H2O + H+ + porphobilinogen.
Identifier: GO:0004655
Synonyms: aminolevulinate dehydratase activity; delta-aminolevulinic acid dehydratase activity
Parent terms: is a hydro-lyase activity
Aspect: molecular function
Evidence codes: IBA biological aspect of ancestor; IDA direct assay; IEA electronic annotation

Genes annotated directly (1):
- Pbgs (Porphobilinogen synthase): enables, IDA PMID:12794073; IDA PMID:17936691; IEA; IBA
